# hsa-miR-625

Organism: Homo sapiens
Source: Harmonizome dataset TargetScan Predicted Nonconserved microRNA Targets
Set type: microRNA
Association: target gene-microRNA associations predicted using nonconserved miRNA seed sequences
Measurement: association by computational motif search

microRNA 625. microRNAs (miRNAs) are short (20-24 nt) non-coding RNAs that are involved in post-transcriptional regulation of gene expression in multicellular organisms by affecting both the stability and translation of mRNAs. miRNAs are transcribed by RNA polymerase II as part of capped and polyadenylated primary transcripts (pri-miRNAs) that can be either protein-coding or non-coding. The primary transcript is cleaved by the Drosha ribonuclease III enzyme to produce an approximately 70-nt stem-loop precursor miRNA (pre-miRNA), which is further cleaved by the cytoplasmic Dicer ribonuclease to generate the mature miRNA and antisense miRNA star (miRNA*) products. The mature miRNA is incorporated into a RNA-induced silencing complex (RISC), which recognizes target mRNAs through imperfect base pairing with the miRNA and most commonly results in translational inhibition or destabilization of the target mRNA. The RefSeq represents the predicted microRNA stem-loop. [provided by RefSeq, Sep 2009] (NCBI Entrez Gene Database, 693210)

Genes (705):
EXOG, FBN1, RNF10, CHUK, COL19A1, C2CD5, KRT23, LOC100132146, PABPC4, TUBAL3, BRPF1, SPICE1, PHYH, ELOVL2, UFL1, PMEL, STX8, VDAC2, TLNRD1, LRRC8E, PRPF38B, IRX5, ZNF501, SHROOM1, NTN5,
HOXB5, ZNF32, SLC10A2, TBC1D7, SIAH1, RPAIN, TXK, SDCBP2, PPP1R3C, HNRNPAB, NSL1, FSTL1, SENP6, TM9SF2, ZNF629, WASHC4, RAB33B, PCDHB13, VPS13A, RABGGTB, UPK2, MYCT1, CRYBB1, SPIDR, NEGR1,
AKNAD1, TWSG1, CCDC148, WDHD1, DCLK1, NKAPL, FAM50B, CFAP77, NBN, GRM3, GIMAP1, ASAP1, EPB41L4A, TM2D2, WDR26, ATP11AUN, LOC100505549, SDHAF1, ACLY, TMIGD2, ZDHHC15, OVOL2, FIBIN, TRANK1, LTAP1,
PURG, MACO1, UBOX5, REG3A, MAPK9, CTBS, THUMPD2, ABCC6, JAZF1, ELOB, GEM, CHAF1A, CRYZ, C12orf75, MPL, PRRC1, ABCF1, PCSK6, SSR1, MRC1, PPP6C, UBE2NL, CADM2, ZBTB33, ABCF3,
GAD2, ANK2, TNFRSF9, HEATR3, HMGB3, SPTAN1, AVPR1A, ATPAF1, PLD6, FOXN1, TCP11L1, CLEC4M, KLHL28, PLCB2, TMX2, RASAL2, CETN2, CTNND2, GATAD2B, UBE2N, CD79A, KRT1, PTGDR2, PSMB8, BCLAF1,
HAPLN4, DDX19A, LEFTY2, ATAD2B, C5orf15, CLDN11, CASQ1, CNTNAP1, SLC30A7, ASB11, GYS2, UPF2, FOXA1, PVR, CLVS1, S100A7A, CTSS, BSDC1, GRIA4, EIF5AL1, AXIN2, LHX6, ZNF444, RAB3B, ZNF275,
SLC2A4RG, MFN2, INSYN2A, DR1, BEST1, SRL, ADRB1, SPEN, NME4, PKM, FLOT2, MTSS2, CASTOR3P, SERPINE2, BNIP3L, H1-7, UBE2F, CCDC33, PLEKHG7, DENND4B, SF3B3, NSD1, FTO, CACUL1, G3BP2,
CA10, C1orf198, C18orf54, SHISA3, COL8A2, PALD1, HMGXB3, RPL34, PTGER3, LRRC38, LALBA, NXPH2, GSPT1, LAPTM4B, TMEM106A, RABIF, POP4, FAS, SCUBE3, DLX6, ITSN2, HNRNPD, SPCS2, KRT85, NF1,
GCOM1, TSPAN15, KRTAP10-7, CDKN2A, CEBPG, CASP14, SERPINA6, DDX17, REST, BCL2L15, ESRP2, IP6K3, FKBP5, LINC01205, WBP4, POLR2M, MYL12B, ADAR, RAB12, ASXL1, SNRPB2, AKAP11, BLTP3A, METTL6, SOX7,
LTB4R, NTRK3, THOC5, TTC17, FGF1, ITSN1, PRPH2, TEPSIN, PKDREJ, TLN1, MGST2, SRP14, FAM86C1P, LRRC28, AK3, KATNAL2, EDN1, GANAB, RSPO2, DNAJB14, PLP1, CNN2, ITFG2, MCC, STAG3,
MPZL2, C5orf22, RBFOX1, AWAT1, RBMX, INKA2, PNP, ADGRG6, POLR1D, CFLAR, SEPTIN8, MYADM, CLEC2D, LARGE2, LRRC75A, CYP11B2, OCM2, TSPAN1, ASB4, ADRB2, GORASP1, FOXA3, UST, CFAP251, SEMA6A,
NCOA7, MRPS34, SINHCAF, ATXN2L, KCNE1, PAX7, CNNM1, EEF2KMT, SYNPR, AFMID, ACSS3, TMTC2, TSHZ2, UQCC3, NIPAL2, ZSWIM4, DENND3, PLEKHH1, SLC29A2, ARNT, PICK1, S1PR2, S100A10, BPIFA1, JUP,
SPDYE3, GSS, HOXC8, APLNR, MUL1, FAM174B, BRWD3, DELE1, EPB41L5, UNC119B, HOXA3, HMGCS2, CIAO3, TNK2, SPACA4, RNF111, ATP10B, DERL1, PEX5, RNF5, PITPNA, PLAC8L1, ZSCAN26, FKBP8, EPB41L4B,
ST7, CSF2RB, LPCAT3, CPEB4, PPAN-P2RY11, MGA, DRC3, ACHE, ARL5B, POU4F1, CHP1, RAB11FIP5, BCL3, PTPDC1, CACNA1D, SNTB1, CD209, CLCNKA, KLK10, PHLPP1, P2RY11, CEP85, UCN, HID1, SIAH2,
TCF12, CLCNKB, OCM, PKHD1, WDR89, TERF2IP, ZNF395, TBX5, KCNJ10, VTN, PCK1, SPINT1, GAL3ST3, NUMB, AMOT, IQSEC3, RPRD2, LRRC26, MYEF2, VAMP1, TGFB3, PHLDA3, BCAP31, SIDT1, PLCXD3,
CALCOCO1, GRAMD1A, VSNL1, SDF2, AKR1E2, F2RL3, YIF1B, PPP2R1A, ZFP36L1, ANTXR1, CCDC88C, BCL2L10, SETD5, SLC12A6, PRKAG3, PPIL1, HOXA4, RAB18, CDK5RAP2, MECR, DLX3, IL12RB2, ERN2, AMOTL2, GPR3,
SEC24A, APPL1, TFE3, REEP1, KRTAP10-1, HDHD3, F12, CAPN11, CD44, BAK1, STRIP1, NCMAP, ZNF527, RBPMS, SNRPE, STUB1, ERVFRD-1, FIMP1, MLLT10, ATP6V1A, PEA15, CERT1, BMF, STX1B, SIGLEC8,
MUC16, CDH22, TRIM4, NALF2, RIMKLA, OXT, CBFA2T2, SRCIN1, SLC52A1, SMYD5, NOX5, TEX44, MINK1, CTSB, ATXN7L3B, HYOU1, WNT5B, NFKB1, SLC25A21, NEUROD2, ASAH1, KLK5, DAZAP2, POGK, SAMD4B,
FKBP1A, ATAT1, TSKU, ARSA, EBF4, UBE2Z, ANGEL1, DDIT4, STIM1, KALRN, DHX35, MECP2, SUMO4, OPN4, DIPK2A, ZNF22-AS1, GABRA3, ATP11A, OPN3, RASGRP4, KLHL13, HPSE2, CCDC184, WASF1, GABRP,
INA, FAM86B1, ZNRF2, IPPK, DNAJB2, RHBDL3, SSC4D, KCNIP2, RHO, FBXO44, SEMA3D, ZKSCAN1, TBX3, SERINC5, MDK, ARHGAP31, ATP7A, B3GNT9, DNMT3B, MTCL1, TOMM34, RAB2B, SLC25A5, PCDHGA5, PCDHGA4,
PCDHGA2, PCDHGA8, MAN2B2, ILK, SUMO2, PCDHGB4, PCDHGB5, PCDHGB7, SPATA31D3, DNAJC6, PCDHGB6, PCDHGA7, CARD11, PCDHGB2, ZBTB1, CLIC4, EAPP, PCDHGA6, TMBIM1, PCDHGB1, PCDHGA1, MAPK8IP3, PCDHGA3, PCDHGA10, CHRNB4,
PCDHGA9, DAPP1, CLEC5A, PSMC2, ATG14, ATMIN, GLP1R, SLC44A2, PCDHGA11, PCDHGB3, CLBA1, PAX2, PKN3, SNX3, DOCK3, MED17, PCDH1, ST6GALNAC3, RHEX, RCAN2, CSMD3, BCHE, SYNPO2L, STC1, PCDHGA12,
EFHD1, PCDHGC5, PCDHGC4, NANOS2, TBX1, PCDHGC3, EGR3, PRDM1, BCORL1, TAF15, EPOP, CSMD1, FANCM, PM20D1, DBH, SMARCC2, AP3B1, RAD51D, RAG1, HS2ST1, MCUR1, SCAMP2, SLC66A3, ALDH3B2, SMIM12,
KLHL14, RASL11B, COG5, AMER1, ANO7, MKRN3, RANGRF, GPR146, GPBP1, DTX3, C2orf66, ST18, NOL6, AMER2, WDR20, EYA3, ATG16L1, ESRRB, CEP68, IMPA2, TBCEL, UCK2, NKPD1, A1CF, SOX2,
IL18BP, LETM1, INHBC, SUSD6, RBM8A, PFKFB2, ATP6AP2, INTS6, SUSD4, HGF, ACVR2B, EPS8L1, ALDH18A1, NAA40, MYSM1, COQ2, DVL3, USP40, EEPD1, RIF1, PDE4C, EXD2, CITED4, KIF5C, ELMO2,
AIPL1, RAX, BTBD16, BEGAIN, HHEX, ZFYVE9, SRGAP2, HSBP1, MAN1A2, CBX5, WDFY1, TSPAN18, SHOC2, HSF1, RALGPS1, CAPN15, IL25, PDK2, MYH10, TLE3, MGRN1, HNRNPK, SLC24A4, PDGFB, AKAP17A,
NLGN2, COL4A3, PTPRS, CACNA1I, CDC25C, HNF4A, AKT2, PRR23A, VAMP2, AGFG2, CR1, DLGAP3, TCEAL1, KCNJ4, APOBEC3D, MPPE1, PCGF3, ZER1, CASP3, CPSF2, TSPAN11, ADAMTSL1, GAGE1, ZSCAN25, PLXNA4,
CFL2, PPM1E, NEDD9, SBK3, GCM1, CTNNA2, GNPDA1, PDGFRB, MRPS10, BRWD1, UBE2D2, PALM2AKAP2, MAMDC2, GDF6, BEST4, DEPP1, CYP4F8, CNBP, GIMAP6, HOXB3, TOGARAM2, MAFG, DEF8, PCM1, TRPC4AP,
PCDH19, CCDC43, FMNL1, AEBP2, STXBP4

Link: http://www.targetscan.org/cgi-bin/targetscan/vert_70/targetscan.cgi?mirg=hsa-miR-625
